UDP-3-O-[(3R)-3-hydroxyacyl]-glucosamine N-acyltransferase activity
Arabidopsis thaliana, Gene Ontology annotations

Catalysis of the reaction: a UDP-3-O-[(3R)-3-hydroxyacyl]-alpha-D-glucosamine + a (3R)-hydroxyacyl-[ACP] = a UDP-2-N,3-O-bis[(3R)-3-hydroxyacyl]-alpha-D-glucosamine + holo-[ACP] + H+.

Identifier: GO:0103118
Parent terms: is a acyltransferase activity, transferring groups other than amino-acyl groups
Aspect: molecular function
Evidence codes: IBA biological aspect of ancestor; IEA electronic annotation; IMP mutant phenotype

Genes annotated directly (2):
- LpxD1 (Trimeric LpxA-like enzymes superfamily protein): enables, IMP PMID:21709257; IEA; IBA
- LpxD2 (Trimeric LpxA-like enzymes superfamily protein): enables, IMP PMID:21709257; IBA; IEA
